Organism: Caenorhabditis elegans
Source: WormEnrichr library RNAi Phenotypes WormBase 2018
Set type: genes associated with a phenotype

Genes (47):
cdl-1 evl-20 his-11 his-12 his-13 his-15 his-16 his-18 his-20 his-22 his-25 his-26 his-27 his-28 his-29 his-30 his-32 his-33 his-34 his-38 his-4 his-40 his-42 his-43 his-44
his-45 his-46 his-47 his-49 his-5 his-50 his-52 his-54 his-56 his-57 his-59 his-60 his-61 his-64 his-65 his-68 his-9 hmr-1 let-502 pad-1 sma-1 ulp-2

Set: body elongation defective WBPhenotype:0000242
